ELTROMBOPAG
Homo sapiens, Harmonizome dataset DGIdb Drug Targets 2026

Link: https://dgidb.org/results?searchType=drug&searchTerms=ELTROMBOPAG
Set type: drug
Association: protein-drug associations by data aggregation and curation
Measurement: association by data aggregation

Genes (9):
- MPL (MPL proto-oncogene, thrombopoietin receptor)
- F5 (coagulation factor V)
- SLC22A1 (solute carrier family 22 member 1)
- SLCO2B1 (solute carrier organic anion transporter family member 2B1)
- SERPINC1 (serpin family C member 1)
- SLCO1B3 (solute carrier organic anion transporter family member 1B3)
- UGT1A1 (UDP glucuronosyltransferase family 1 member A1)
- ABCG2 (ATP binding cassette subfamily G member 2 (JR blood group))
- SLCO1B1 (solute carrier organic anion transporter family member 1B1)
